# glycerone-phosphate O-acyltransferase activity

Organism: Sus scrofa
Source: Gene Ontology annotations
Aspect: molecular function
Evidence codes: IBA biological aspect of ancestor; IEA electronic annotation

Catalysis of the reaction: acyl-CoA + glycerone phosphate = 1-acylglycerone 3-phosphate + CoA.

Genes annotated directly (1):
- GNPAT (glyceronephosphate O-acyltransferase): enables, IEA; IBA

Identifier: GO:0016287
Parent terms: is a O-acetyltransferase activity
